Organism: Mus musculus
Source: Alliance of Genome Resources curated wild-type expression
Aspect: anatomical structure

Genes expressed here (1):
- Calca (calcitonin/calcitonin-related polypeptide, alpha): (TS22, immunohistochemistry) PMID:26403381; (TS26, immunohistochemistry) PMID:26403381; 3 more

Structure: cuneate fasciculus
Identifier: EMAPA:36779
Parent terms: is a nerve fiber tract; part of spinal cord white matter
